Organism: Homo sapiens
Source: ChEA3 tissue library, endocrine glands
Content: genes co-expressed with the factor in samples of this tissue

Co-expressed genes (300):
EVPLL, SLC33A2, SCGB3A2, FLYWCH1, SIRT3, MAP6, ENDOG, PRDM6, CRYL1, IFRD2, GOLGA8S, COX7A2P1, FZR1, RP11-229P13.27, GMDS, RNF126, CTC-428G20.1, FTLP14, RPL29P3, RPL23AP81, CIB2, ARRDC5, COX6B1P4, ARAF, RP11-210H10__A.1,
OR4A46P, AC073869.2, RP1-172I22.1, GS1-388B5.1, RP11-569G9.7, BPIFA1, RP11-404G16.2, MED15P7, AC083873.4, MED15P1, PIERCE2, GAPDHP75, NUTM2G, RP11-597A11.3, AC018865.5, MTND2P21, AC004987.9, RP11-863K10.4, TUBB8P8, GOLGA8G, RPSAP14, PRAMEF19, ST13P13, TBC1D9B, HMGN1P38,
RPS4XP5, IPPK, TSNARE1, TMEM140, NCOR1P1, AKR1B1P1, POTEJ, OLFML1, CTD-2620I22.2, AIFM3, RP11-685B14.1, RP11-30B1.1, AC002985.3, RP11-420K14.6, C11orf65, RP13-444K19.1, XXBAC-BPG246D15.9, RP11-12A2.1, TLE2, FATE1, CHCHD2P5, ST13P19, RPL34P18, PANK4, RP11-76E16.2,
ATP13A5, ANTKMT, NANOGNB, RP11-20O24.1, TOP3B, PARP16, EIF4A2P4, PLK5, CRADD, PEX39, CTD-2643K12.1, BLACE, GOLGA2P9, ZDHHC1, FTLP1, CUEDC1, BCRP2, MUC4, RITA1, ACOT1, SHISA4, TUBBP9, PRDX1P1, RP11-439L8.2, MBD2,
ACTG1P12, RNF215, IFT27, OR11K1P, KLRC4-KLRK1, RP11-204C16.4, RP11-114G11.3, RP11-728K20.1, SH2D7, EPS15P1, CDADC1, RP11-266L9.6, RP11-136I13.1, NACAD, RP1-274L7.4, RP3-423B22.5, GALT, MAD1L1, TARBP2, TEK, MTND2P29, OSCP1, ARG2, RP11-831H9.11, DNAJB5,
BRINP2, PIH1D1, CTB-47B8.1, KIF26A, SYBU, MTIF3, NUTM2D, RPL21P32, LA16C-60G3.7, FYRD1, CCL15-CCL14, SAXO5, GOLGA8F, STN1, STX16-NPEPL1, WASHC3, ITIH4, NPM1P37, RAX2, RPS4XP7, AL135787.1, HMG20B, RP11-494K3.2, RP11-467L13.5, MSRB2,
ANO10, EEF1A1P36, LSMEM2, RPS7P14, TMEM175, MCM9, RPL26P30, AL161905.1, COX20P1, HSPA8P5, CTNND2, AC009961.2, RPSAP9, RAP1GAP, HMGB1P4, RP11-119H12.1, NRXN2, EEF1B2P1, FBXL5, RP11-296A18.5, HYI, RBKS, PTPRA, EEF1B2P6, BCKDHA,
SNX5P1, USF2, CTA-963H5.5, WDR5B, SPATA24, SNTA1, DHPS, DDX54, TOR2A, DCAF6, SPR, ZNF219, SPEF1, RPL26P19, GDF10, AC005176.2, MAP1LC3A, VIPR1, DENND10, RP11-144C15.2, ABITRAM, MBTPS1, RP1-181J22.1, HOXA6, RPS7P1,
BBOX1, ALDH1A1, EBF3, SMPD4, AP2A1, CPQ, CNTN3, DDX23, RGS13, RNF141, BBS9, METTL17, CSDE1, RBM11, MXD4, PIGU, PARD6A, RP4-614O4.11, SCGB2B2, MRPS7, MAPKAPK3, CHMP1A, PPP1R3E, NSMCE1, TBX22,
PCGF2, SERPINB1, FBXW5, PTMAP4, HDAC10, RPS4XP8, IFT140, C3orf86P, MTATP8P2, SLC35D2, PARD6G, CALCOCO1, NNAT, RCAN2, MARK1, MORN1, RP11-447H19.3, GLT8D1, FLT4, KEAP1, RPL13AP5, JAKMIP1, HNRNPUL2-BSCL2, SNX17, ODAM,
ART5, NPHP3-ACAD11, RAD23A, RP11-79P5.10, SLC2A5, NADK, STK25, CCDC124, RP11-578F21.6, KDM1B, TNFAIP1, MCF2L, RNF135, VIT, SELENOV, LHPP, DDC, SUPT3H, FASTK, HDAC8, KSR1, CANX, ALDH3A1, FNDC4, NINJ1,
BRI3BPP1, XPNPEP2, CHD4, GNPAT, RP11-235E17.2, APBA1, SUN2, MUSTN1, RP11-443P15.2, PHOSPHO2, BFSP1, CTD-2027I19.2, TMEM129, LZTR1, CAST, SHANK3, MRPL53, RP11-162P23.2, IFT57, CIRBP, ABLIM2, RASL10A, PGLS, PTPRS, CES1

Transcription factor: ZBTB47 (zinc finger and BTB domain containing 47)
